# regulation of atrial cardiac muscle cell action potential

Organism: Sus scrofa
Source: Gene Ontology annotations
Aspect: biological process
Evidence codes: IEA electronic annotation

Any process that modulates the frequency, rate or extent of action potential creation, propagation or termination in an atrial cardiac muscle cell contributing to the regulation of its contraction. This typically occurs via modulation of the activity or expression of voltage-gated ion channels.

Genes annotated directly (3):
- ANK2 (ankyrin 2): involved in, IEA
- GJA5 (gap junction protein alpha 5): involved in, IEA
- RYR2 (ryanodine receptor 2): involved in, IEA

Identifier: GO:0098910
Parent terms: is a regulation of cardiac muscle cell contraction; is a regulation of cardiac muscle cell action potential; is a regulation of cardiac conduction
Regulates: regulates atrial cardiac muscle cell action potential
